# regulation of siRNA-independent facultative heterochromatin formation

Organism: Candidozyma auris
Source: Gene Ontology annotations
Aspect: biological process
Evidence codes: IEA electronic annotation

Any process that modulates the frequency, rate or extent of siRNA-independent facultative heterochromatin assembly.

Genes annotated directly (1):
- B9J08_003495: acts upstream of or within, IEA

Identifier: GO:1902801
Synonyms: regulation of heterochromatin island assembly; regulation of heterochromatin island formation; regulation of siRNA-independent facultative heterochromatin assembly
Parent terms: is a regulation of heterochromatin formation
Regulates: regulates siRNA-independent facultative heterochromatin formation
